Organism: Mus musculus
Source: miEAA, GO Annotations indirect mature

microRNAs (7):
- mmu-miR-17-5p
- mmu-miR-181a-5p
- mmu-miR-297a-5p
- mmu-miR-301b-3p
- mmu-miR-34b-5p
- mmu-miR-541-5p
- mmu-miR-7b-5p

microRNA set: endosome membrane tubulation (GO:0097750)
